Gene list: sprint
Species: Homo sapiens
Database: Harmonizome dataset GeneRIF Biological Term Annotations
Set type: biological term
Association: gene-biological term associations from literature-supported statements describing functions of genes
Measurement: association by literature curation

Genes (17):
SIRT1, FNDC5, PLIN2, PRKAA2, ATP1A1, GH1, LEP, SLC9A1, EPAS1, GHRL, AMPD1, PLIN5, ACE, PRKAA1, NDUFV2, ACTN3, NOS3
